# MP:0008250 abnormal myeloid leukocyte morphology

Organism: Mus musculus
Source: Enrichr library MGI Mammalian Phenotype 2017
Set type: genes associated with a phenotype

Genes (11):
- Ccne1 (cyclin E1)
- Il7 (interleukin 7)
- Msi2 (musashi RNA-binding protein 2)
- Mxd1 (MAX dimerization protein 1)
- Dck (deoxycytidine kinase)
- Ly6a (lymphocyte antigen 6 family member A)
- Rassf2 (Ras association (RalGDS/AF-6) domain family member 2)
- Il10 (interleukin 10)
- Ptpn6 (protein tyrosine phosphatase, non-receptor type 6)
- Cebpa (CCAAT/enhancer binding protein alpha)
- Csf1 (colony stimulating factor 1 (macrophage))
